Organism: Homo sapiens
Source: miEAA, miRPathDB GO Cellular component mature

microRNAs (5):
- hsa-let-7a-2-3p
- hsa-let-7c-3p
- hsa-let-7g-3p
- hsa-miR-493-5p
- hsa-miR-8070

microRNA set: NURF complex
